# PD232446

Organism: Homo sapiens
Source: Probes & Drugs

Targets (8):
- SMN1 (survival of motor neuron 1, telomeric): biochemical pActivity 5.0
- KDM4E (lysine demethylase 4E): biochemical pActivity 4.4
- RORC (RAR related orphan receptor C): biochemical pActivity 4.93
- KMT2A (lysine methyltransferase 2A): biochemical pActivity 4.5
- MAPT (microtubule associated protein tau): biochemical pActivity 4.97
- GAA (alpha glucosidase): biochemical pActivity 4.75
- MEN1 (menin 1): biochemical pActivity 4.5
- HTT (huntingtin): biochemical pActivity 4.45
